Organism: Homo sapiens
Source: miEAA, MNDR precursor

microRNAs (542):
hsa-mir-379, hsa-let-7a-1, hsa-mir-548c, hsa-mir-194-1, hsa-mir-632, hsa-mir-1302-2, hsa-mir-422a, hsa-mir-1233-2, hsa-mir-647, hsa-let-7f-2, hsa-mir-711, hsa-mir-10a, hsa-mir-671, hsa-mir-769, hsa-mir-548a-2, hsa-mir-1297, hsa-mir-126, hsa-mir-591, hsa-mir-212, hsa-mir-600, hsa-mir-518a-2, hsa-mir-659, hsa-mir-7-1, hsa-mir-103a-1, hsa-mir-602,
hsa-mir-1286, hsa-mir-662, hsa-mir-9-2, hsa-mir-181a-1, hsa-mir-516a-1, hsa-mir-365b, hsa-mir-658, hsa-mir-96, hsa-mir-105-1, hsa-mir-3130-2, hsa-mir-29b-2, hsa-mir-492, hsa-mir-621, hsa-mir-569, hsa-mir-885, hsa-mir-522, hsa-mir-29c, hsa-mir-202, hsa-mir-200c, hsa-mir-197, hsa-mir-2355, hsa-mir-337, hsa-mir-516b-1, hsa-mir-298, hsa-mir-1246,
hsa-mir-548a-3, hsa-mir-514a-2, hsa-mir-215, hsa-mir-485, hsa-mir-532, hsa-mir-16-1, hsa-mir-499a, hsa-mir-514a-3, hsa-mir-520c, hsa-mir-181d, hsa-mir-188, hsa-mir-493, hsa-mir-199a-2, hsa-mir-190a, hsa-mir-421, hsa-mir-296, hsa-mir-320c-1, hsa-mir-375, hsa-mir-500a, hsa-mir-196a-1, hsa-mir-614, hsa-mir-194-2, hsa-mir-145, hsa-mir-3179-1, hsa-mir-628,
hsa-mir-938, hsa-mir-515-1, hsa-mir-17, hsa-mir-127, hsa-mir-204, hsa-mir-519c, hsa-mir-141, hsa-mir-661, hsa-mir-508, hsa-mir-619, hsa-mir-92a-1, hsa-mir-378d-1, hsa-mir-1915, hsa-let-7c, hsa-mir-133b, hsa-mir-766, hsa-mir-152, hsa-mir-3940, hsa-mir-506, hsa-mir-1228, hsa-mir-340, hsa-mir-223, hsa-mir-423, hsa-mir-105-2, hsa-mir-374b,
hsa-mir-1-2, hsa-mir-518c, hsa-mir-345, hsa-mir-138-2, hsa-mir-648, hsa-mir-548d-1, hsa-mir-1323, hsa-mir-646, hsa-mir-1271, hsa-mir-122, hsa-mir-361, hsa-mir-221, hsa-mir-199a-1, hsa-mir-365a, hsa-mir-142, hsa-mir-138-1, hsa-mir-501, hsa-mir-548a-1, hsa-mir-338, hsa-mir-1909, hsa-mir-92a-2, hsa-mir-765, hsa-mir-1827, hsa-mir-668, hsa-mir-411,
hsa-mir-208b, hsa-mir-378b, hsa-mir-21, hsa-let-7a-2, hsa-mir-205, hsa-mir-545, hsa-mir-27b, hsa-mir-190b, hsa-mir-330, hsa-mir-519b, hsa-mir-596, hsa-mir-146b, hsa-mir-487b, hsa-mir-1224, hsa-mir-638, hsa-mir-592, hsa-mir-33b, hsa-mir-30b, hsa-mir-32, hsa-mir-429, hsa-mir-25, hsa-mir-512-2, hsa-mir-1258, hsa-mir-181b-1, hsa-mir-196a-2,
hsa-mir-103b-2, hsa-mir-128-2, hsa-mir-299, hsa-mir-147b, hsa-mir-521-1, hsa-mir-512-1, hsa-mir-595, hsa-mir-1302-8, hsa-mir-198, hsa-mir-24-2, hsa-mir-611, hsa-mir-487a, hsa-mir-517a, hsa-mir-218-1, hsa-mir-7-3, hsa-mir-30d, hsa-mir-378a, hsa-let-7i, hsa-mir-1303, hsa-mir-582, hsa-mir-432, hsa-mir-650, hsa-mir-30c-2, hsa-mir-323a, hsa-mir-1202,
hsa-mir-1180, hsa-mir-133a-2, hsa-mir-520g, hsa-mir-93, hsa-mir-125b-1, hsa-mir-744, hsa-mir-331, hsa-mir-504, hsa-mir-526a-2, hsa-mir-128-1, hsa-mir-302a, hsa-mir-1290, hsa-mir-34c, hsa-mir-523, hsa-mir-513c, hsa-mir-450a-2, hsa-mir-663b, hsa-mir-153-2, hsa-mir-125a, hsa-mir-1302-7, hsa-mir-18b, hsa-mir-455, hsa-mir-320c-2, hsa-mir-20a, hsa-mir-9-1,
hsa-mir-384, hsa-mir-509-3, hsa-mir-181c, hsa-mir-374a, hsa-mir-33a, hsa-mir-760, hsa-mir-378e, hsa-mir-3151, hsa-mir-520b, hsa-mir-382, hsa-mir-224, hsa-mir-19a, hsa-mir-148b, hsa-mir-378c, hsa-mir-135a-2, hsa-mir-598, hsa-mir-129-2, hsa-mir-518f, hsa-mir-520h, hsa-mir-376a-2, hsa-mir-1296, hsa-mir-630, hsa-mir-1301, hsa-mir-3130-1, hsa-mir-572,
hsa-mir-216b, hsa-mir-326, hsa-mir-150, hsa-mir-514a-1, hsa-mir-1247, hsa-mir-372, hsa-mir-450a-1, hsa-mir-30c-1, hsa-mir-27a, hsa-mir-539, hsa-mir-527, hsa-mir-139, hsa-mir-1183, hsa-mir-1293, hsa-mir-548d-2, hsa-mir-499b, hsa-mir-622, hsa-mir-101-1, hsa-mir-320d-1, hsa-mir-363, hsa-mir-520a, hsa-mir-3196, hsa-mir-1305, hsa-mir-1471, hsa-mir-616,
hsa-mir-383, hsa-mir-625, hsa-mir-339, hsa-mir-636, hsa-mir-4257, hsa-mir-26a-1, hsa-mir-640, hsa-mir-544b, hsa-mir-92b, hsa-mir-449c, hsa-mir-378g, hsa-mir-567, hsa-mir-16-2, hsa-mir-329-2, hsa-mir-217, hsa-mir-23b, hsa-mir-941-1, hsa-mir-758, hsa-mir-513a-2, hsa-mir-599, hsa-mir-1249, hsa-mir-550a-1, hsa-mir-196b, hsa-mir-509-2, hsa-mir-1322,
hsa-mir-125b-2, hsa-mir-601, hsa-mir-449b, hsa-mir-329-1, hsa-mir-28, hsa-mir-1299, hsa-mir-491, hsa-mir-301b, hsa-mir-570, hsa-mir-155, hsa-mir-1236, hsa-mir-497, hsa-mir-362, hsa-mir-519a-2, hsa-mir-675, hsa-mir-1179, hsa-mir-583, hsa-mir-519e, hsa-let-7b, hsa-mir-1234, hsa-mir-1231, hsa-mir-2110, hsa-mir-603, hsa-mir-933, hsa-mir-1285-2,
hsa-mir-511, hsa-mir-181a-2, hsa-mir-124-3, hsa-mir-1469, hsa-mir-199b, hsa-mir-193a, hsa-mir-106b, hsa-mir-1245b, hsa-mir-183, hsa-mir-518b, hsa-mir-191, hsa-mir-944, hsa-mir-627, hsa-mir-935, hsa-mir-516b-2, hsa-mir-489, hsa-mir-200b, hsa-mir-509-1, hsa-mir-135b, hsa-mir-214, hsa-mir-409, hsa-mir-19b-1, hsa-mir-590, hsa-mir-187, hsa-mir-490,
hsa-mir-610, hsa-mir-450b, hsa-mir-1302-5, hsa-mir-3179-2, hsa-mir-378i, hsa-mir-1227, hsa-mir-1266, hsa-mir-34b, hsa-mir-526b, hsa-mir-29b-1, hsa-mir-518a-1, hsa-mir-34a, hsa-mir-103a-2, hsa-mir-593, hsa-mir-10b, hsa-mir-99b, hsa-mir-657, hsa-mir-652, hsa-mir-151a, hsa-mir-335, hsa-mir-1260a, hsa-mir-15a, hsa-mir-1302-3, hsa-mir-1256, hsa-mir-624,
hsa-mir-574, hsa-mir-526a-1, hsa-mir-550b-2, hsa-mir-192, hsa-mir-1273c, hsa-mir-31, hsa-mir-635, hsa-mir-542, hsa-let-7f-1, hsa-mir-655, hsa-mir-376c, hsa-mir-502, hsa-mir-3186, hsa-mir-124-1, hsa-mir-130a, hsa-mir-550a-2, hsa-mir-451a, hsa-mir-129-1, hsa-mir-550b-1, hsa-let-7g, hsa-mir-557, hsa-mir-378h, hsa-mir-153-1, hsa-mir-20b, hsa-mir-320d-2,
hsa-mir-4306, hsa-mir-663a, hsa-mir-516a-2, hsa-mir-1181, hsa-mir-185, hsa-mir-1285-1, hsa-let-7e, hsa-mir-24-1, hsa-mir-449a, hsa-mir-378f, hsa-mir-130b, hsa-mir-26a-2, hsa-mir-617, hsa-mir-3163, hsa-mir-148a, hsa-mir-431, hsa-mir-615, hsa-mir-186, hsa-mir-19b-2, hsa-mir-488, hsa-mir-612, hsa-mir-218-2, hsa-mir-517c, hsa-mir-642a, hsa-mir-208a,
hsa-mir-521-2, hsa-mir-577, hsa-mir-3148, hsa-mir-513b, hsa-mir-200a, hsa-mir-874, hsa-mir-95, hsa-mir-301a, hsa-mir-654, hsa-mir-26b, hsa-mir-608, hsa-mir-518e, hsa-mir-513a-1, hsa-mir-103b-1, hsa-mir-494, hsa-mir-503, hsa-mir-1275, hsa-mir-30e, hsa-mir-575, hsa-mir-873, hsa-mir-211, hsa-mir-29a, hsa-mir-2861, hsa-mir-369, hsa-mir-15b,
hsa-mir-154, hsa-mir-328, hsa-mir-510, hsa-mir-140, hsa-mir-7-2, hsa-mir-584, hsa-mir-132, hsa-mir-718, hsa-mir-1302-6, hsa-mir-1287, hsa-mir-1207, hsa-mir-23a, hsa-mir-106a, hsa-mir-767, hsa-mir-181b-2, hsa-mir-300, hsa-mir-642b, hsa-mir-195, hsa-mir-378d-2, hsa-mir-483, hsa-mir-500b, hsa-mir-325, hsa-mir-376a-1, hsa-mir-520e, hsa-mir-193b,
hsa-mir-302e, hsa-mir-133a-1, hsa-mir-548b, hsa-mir-922, hsa-mir-222, hsa-mir-498, hsa-mir-552, hsa-mir-515-2, hsa-mir-143, hsa-mir-124-2, hsa-mir-1302-1, hsa-mir-505, hsa-mir-381, hsa-mir-524, hsa-mir-302b, hsa-mir-454, hsa-mir-1-1, hsa-mir-342, hsa-mir-520d, hsa-mir-101-2, hsa-mir-367, hsa-let-7a-3, hsa-mir-210, hsa-mir-550a-3, hsa-mir-633,
hsa-mir-99a, hsa-mir-3179-3, hsa-mir-346, hsa-mir-660, hsa-mir-98, hsa-mir-941-3, hsa-mir-18a, hsa-mir-519a-1, hsa-mir-320b-2, hsa-mir-1229, hsa-mir-708, hsa-mir-544a, hsa-mir-551a, hsa-mir-448, hsa-mir-216a, hsa-mir-373, hsa-mir-629, hsa-mir-320e, hsa-mir-1233-1, hsa-mir-561, hsa-mir-30a, hsa-mir-323b, hsa-mir-571, hsa-mir-941-4, hsa-mir-135a-1,
hsa-mir-377, hsa-mir-107, hsa-mir-519d, hsa-mir-134, hsa-mir-149, hsa-mir-302f, hsa-mir-564, hsa-mir-507, hsa-mir-151b, hsa-mir-637, hsa-mir-146a, hsa-mir-144, hsa-mir-136, hsa-mir-22, hsa-mir-641, hsa-mir-520f, hsa-mir-100, hsa-mir-9-3, hsa-mir-371a, hsa-mir-302d, hsa-mir-1245a, hsa-mir-452, hsa-mir-297, hsa-mir-370, hsa-mir-433,
hsa-mir-1302-4, hsa-mir-605, hsa-mir-451b, hsa-mir-942, hsa-mir-147a, hsa-mir-424, hsa-mir-182, hsa-mir-495, hsa-let-7d, hsa-mir-425, hsa-mir-320b-1, hsa-mir-302c, hsa-mir-324, hsa-mir-376b, hsa-mir-589, hsa-mir-410, hsa-mir-525

microRNA set: Fragile x syndrome
